GO term: lateral plasma membrane
Species: Schizosaccharomyces pombe
Database: Gene Ontology annotations
Description: The portion of the plasma membrane at the lateral side of the cell. In epithelial cells, lateral plasma membranes are on the sides of cells which lie at the interface of adjacent cells.
Identifier: GO:0016328
Parent terms: is a cellular anatomical structure; part of plasma membrane
Aspect: cellular component
Evidence codes: IDA direct assay

Genes annotated directly (5):
- duc1 (protein duc1): is active in, IDA PMID:39239853
- hob2 (protein hob2): is active in, IDA PMID:39239853
- ltc2 (BAR and PH domain-containing protein): is active in, IDA PMID:39239853
- scs22 (VAMP/synaptobrevin-associated protein family protein): is active in, IDA PMID:39239853
- tcb1 (tricalbin, C2 domain protein (phospholipid binding) ER-plasma membrane tethering protein Tcb1): is active in, IDA PMID:39239853
